Compounds and their targets, DrugCentral
Organism: Aeromonas allosaccharophila

sulbactam: Beta-lactamase (blaPER-6; pIC50 5.4; enzyme)
